DNA topoisomerase activity
Danio rerio, Gene Ontology annotations

Catalysis of the transient cleavage and passage of individual DNA strands or double helices through one another, resulting a topological transformation in double-stranded DNA.

Identifier: GO:0003916
Parent terms: is a nucleic acid conformation isomerase activity; is a catalytic activity, acting on DNA
Child terms with annotated genes: DNA topoisomerase type I (single strand cut, ATP-independent) activity (5); DNA topoisomerase type II (double strand cut, ATP-hydrolyzing) activity (2)
Aspect: molecular function
Evidence codes: IEA electronic annotation

Genes annotated directly (2):
- top3a (DNA topoisomerase III alpha): enables, IEA
- top3b (DNA topoisomerase III beta): enables, IEA

Further genes annotated to more specific terms (5):
- top1mt (DNA topoisomerase I mitochondrial)
- top1b (DNA topoisomerase Ib)
- top2a (DNA topoisomerase II alpha)
- top2b (DNA topoisomerase II beta)
- zgc:173742 (zgc:173742)
